microRNA set: TRAFD1
Species: Homo sapiens
Database: miEAA, NPInter mature

microRNAs (10):
hsa-miR-125a-3p, hsa-miR-1293, hsa-miR-22-3p, hsa-miR-3127-5p, hsa-miR-3183, hsa-miR-324-3p, hsa-miR-378a-5p, hsa-miR-615-3p, hsa-miR-627-5p, hsa-miR-924
